# ZFHX2-AS1

Organism: Homo sapiens
Source: Enrichr library lncHUB lncRNA Co-Expression
Set type: genes whose expression correlates most with the named gene across public RNA-seq samples
Resource: https://amp.pharm.mssm.edu/lnchub/

Genes (100):
AKAP8L, ANKS3, AP1G2, BCL2L2-PABPN1, BRICD5, C1orf35, C3orf62, CCDC12, CCDC24, CDK3, CDK5RAP3, CHKB, CHKB-CPT1B, CIAO3, CLASRP, CPT1B, DALRD3, DMAP1, DPH7, E4F1, EDF1, ELOB, EMC9, EME2, FAM193B,
FSCN3, GADD45GIP1, HEXD, IDUA, IL18BP, INO80B-WBP1, INO80E, INTS11, IP6K2, IRF3, KIFC2, LBHD1, LENG1, LENG9, LUC7L, METTL26, METTL3, MRPL52, NAA38, NDUFA3, NEIL1, NME3, NMRAL1, NOXA1, NPIPA8,
NPIPB11, NPIPB12, NPRL2, OSGEP, OXLD1, P2RY11, PABPN1, PAXX, PET100, PHKG2, PIDD1, PNKP, PPP1R35, PRPF39, PTOV1, QTGAL, RAD9A, RHOT2, RHPN1, SCAND1, SDR39U1, SERF2, SH3GLB2, SNRNP35, SNRNP70,
SPSB3, SYTL1, TBC1D3, TBC1D3C, TBC1D3D, TBC1D3E, TBC1D3F, TBC1D3G, TBC1D3H, TBC1D3I, TBC1D3K, TBC1D3L, TEN1-CDK3, THTPA, TREX1, TRPT1, WASHC1, WBP1, WDR83, YJU2B, ZBTB48, ZFTRAF1, ZNF446, ZNF688, ZNF692
